GO term: demethylase activity
Species: Drosophila melanogaster
Database: Gene Ontology annotations
Description: Catalysis of the removal of a methyl group from a substrate.
Identifier: GO:0032451
Parent terms: is a catalytic activity
Child terms with annotated genes: DNA demethylase activity (3); oxidative RNA demethylase activity (1); protein demethylase activity (11)
Aspect: molecular function
Evidence codes: IBA biological aspect of ancestor

Genes annotated directly (1):
- CG4036 (uncharacterized protein): enables, IBA

Further genes annotated to more specific terms (13):
NO66 Utx AlkB Kdm2 JMJD6 Kdm4B CG10600 Kdm4A Tet Kdm3 Su(var)3-3 Kdm5 JMJD5
